Compound: WAY-296623
Species: Homo sapiens
Database: Probes & Drugs

Targets (4):
- KDM4E (lysine demethylase 4E): biochemical pActivity 7.4
- NPC1 (NPC intracellular cholesterol transporter 1): biochemical pActivity 5.9
- RAB9A (RAB9A, member RAS oncogene family): biochemical pActivity 6.15
- RORC (RAR related orphan receptor C): biochemical pActivity 4.95
